Organism: Homo sapiens
Source: ChEA3 tissue library, pancreas
Content: genes co-expressed with the factor in samples of this tissue

Co-expressed genes (300):
RP1-8B22.2, SALL4P5, RP11-3J11.1, PUDPP3, RP11-312B18.1, RP11-812D23.1, RP1-90J20.14, LARP7P2, RP5-1068H6.1, KRTAP23-1, TAF13P2, CTC-523E23.10, RP11-972P1.8, RP11-684B2.3, PRR13P3, OR6C76, RP11-337C18.4, KRTAP13-1, OR13D1, RARRES2P8, RP11-534P19.1, CTD-2552B11.3, RP11-208G20.3, TXNDC8, RP11-93M12.1,
AC245015.1, CTD-2272G21.3, CH17-38B12.4, RP3-323K23.3, RP11-5P18.3, OR5BE1P, RP11-11M20.2, DDX4, SPAG11B, RP11-163O19.16, OSTCP6, NECAP1P2, EIF4E2P2, CTC-429C10.7, FMR1NB, CCNJP2, MTND1P16, RP11-757C15.4, HSD17B7P1, CLCP2, EDDM3A, RP11-478C1.8, TSSK1B, PES1P2, RP11-556O9.3,
AC015922.7, AL138706.1, TRGVB, MCCD1P2, MIX23P1, AL049758.2, AC087392.1, PHB1P1, VN1R107P, PHB1P7, RP3-399J4.2, RP11-480N24.4, SUCLA2P3, CTB-113I20.1, CDC42P4, MTND6P6, RP11-586E1.1, CTB-16J4.1, RBMS2P1, RPL12P11, TRIM51, HMGB1P16, RPL17P1, CBY3, RP11-479O9.3,
CUL4AP1, ENPP7P5, MAGEB18, TSHB, RP11-549B18.3, RP11-14I17.1, GARIN6, CTD-2126E3.5, RP5-1059H15.1, TRIM53BP, RPL23AP91, RP1-85D24.3, SEPTIN7P6, CTD-2319I12.3, RP11-626K17.5, RP1-95L4.3, RPL39P38, MTCO1P35, MTND5P16, MMP20, SEPTIN4, RP11-115C21.4, CTD-3193K9.1, CCL3L3, LRRN3,
RP11-357G3.2, RP11-79L9.2, RP11-172F4.2, KCTD9P1, PDHA1P1, AC104650.1, XTBD1P1, AC144568.4, RP5-988G15.1, RP11-532F6.2, HMGB1P17, RP11-471L13.3, RP11-290D2.5, AC018463.4, CXCL8, CHRNB3, RP11-467J12.2, GRIK1, OR52I2, SLC9C2, OR6M1, RPL13AP23, RPSAP6, AL022344.2, RP11-223J15.2,
CASKP1, RP11-79C6.1, RP11-29B11.5, RP11-517B11.6, KRTAP13-2, CTD-2525I3.8, RP11-401N16.2, AC090804.1, GABRQ, RP3-393P12.1, RP11-757G14.3, IGKV1-12, RP1-121G13.3, RP11-40C6.2, RPS26P13, DPY19L2P4, MIX23P3, FNDC9, MCCD1, SRP68P3, RP11-478C6.2, CLDN22, KCTD9P4, WBP2P1, AC004754.3,
RANP8, AC067945.3, MEIOSIN, RP11-360D2.2, DPRXP5, RPL7AP26, CTBP2P8, KB-1517D11.2, KRT18P26, RPL21P121, RP13-401N8.3, ATP5MFP1, SPATS1, HMGN2P11, UOX, MRPL53P1, SRP72P2, PPIAP16, CD83, TTLL8, RP11-320P11.1, RPL7L1P1, RP11-147L13.7, S100G, PHB1P12,
RP11-493G17.4, RP11-142L1.3, EIF4E1B, AC006539.6, RP11-574M7.1, IGKV1D-17, AC069063.1, RP11-166O4.4, RPL29P3, VPS26BP1, RP11-739N20.3, RP13-395E19.4, ZNF962P, RPS15AP6, RP11-156P1.2, HMSD, CD300C, HIGD1AP12, RP11-278C7.1, C5orf58, AC020983.5, JHY, NXF2, GUCY2D, SULT6B1,
AC016582.2, MRPS15P1, CCL3, RP11-727F15.14, TPT1P5, RP11-555K12.1, HSFY3P, RPL23AP72, AC022153.1, AC005740.4, PKD2L1, LRRC70, UGT2B26P, SETP6, FABP2, AC114812.9, USP50, OR6K1P, RP11-460N20.4, TOB2P1, RP11-503I22.2, CD8B2, COX7A2P1, CIMAP1C, RPL3P6,
EIF1P6, KLHL32, RP11-544A12.5, CPLX4, MANSC4, SBK2, RGS7BP, AC079807.3, OR7A5, DPPA2P2, RP11-744K17.8, ARSF, CNPY1, KARS1P3, DNAJB1, C16orf46, DNASE2B, ODF4, GEMIN8P4, ZNF474, TCP10L, MISO1, RP11-369J21.13, ZNF833P, TAS2R18P,
CFAP141, AC107081.1, ZNF396, VEGFD, FTH1P21, PCDHA1, GARIN1B, ZIM2, TEX14, RALYL, RP4-675G8.3, ALDH7A1P1, USP26, HMGB3P22, VDAC3P1, ANO7L1, HARBI1, AC074141.1, SMCO3, RP11-347H15.3, DNAAF6, AC068522.4, ACOXL, AC005822.1, EEF1B2P1,
CWH43, RP11-697E2.12, RPL7L1P9, XX-CR54.1, SELE, UBE2D1, CH17-385C13.2, PRSS45P, PIANP, RPL10AP1, RP11-195F19.29, GFRAL, GS1-124K5.10, MYOT, RP11-261B23.2, RP5-878I13.1, ANKRD30A, TAS2R64P, HSD17B13, AC090945.1, RP11-462D18.2, AC074338.4, RP11-291L19.1, PIP5KL1, RPL14P3

Transcription factor: FOXI1 (forkhead box I1)
